GO term: negative regulation of inclusion body assembly
Species: Macaca mulatta
Database: Gene Ontology annotations
Description: Any process that decreases the rate, frequency, or extent of inclusion body assembly. Inclusion body assembly is the aggregation, arrangement and bonding together of a set of components to form an inclusion body.
Identifier: GO:0090084
Parent terms: is a negative regulation of cellular component organization; is a regulation of inclusion body assembly
Regulates: negatively regulates inclusion body assembly
Child terms with annotated genes: negative regulation of neurofibrillary tangle assembly (1)
Aspect: biological process
Evidence codes: IEA electronic annotation

Genes annotated directly: involved in, IEA (6):
- LOC720054 (heat shock 70 kDa protein 1A)
- SACS (sacsin molecular chaperone)
- DNAJA4 (DnaJ heat shock protein family (Hsp40) member A4)
- DNAJB2 (DnaJ heat shock protein family (Hsp40) member B2)
- DNAJB6 (DnaJ heat shock protein family (Hsp40) member B6)
- DNAJB1 (DnaJ heat shock protein family (Hsp40) member B1)

Further genes annotated to more specific terms (1):
- SORL1 (sortilin related receptor 1)
